Compound: Etravirine
Species: Homo sapiens
Database: DSigDB
Evidence: text mining of abstracts

Genes named with it (8):
- CCR5 (C-C motif chemokine receptor 5): PMID 22678730, 20731472, 22568138, 20427248, 22107456, 21531048
- CD4 (CD4 molecule): PMID 22954493, 21395964, 22357802, 20400408, 21150563, 20950062
- CDT1 (chromatin licensing and DNA replication factor 1): PMID 24165884, 21189339, 21189339, 20834094, 21142266
- CYGB (cytoglobin): PMID 24531907, 24155058, 24165884, 21600016, 21080015, 22293514
- CYP2C8 (cytochrome P450 family 2 subfamily C member 8): PMID 24165884, 22293514, 22293514, 23400742, 23400742, 23111422
- HLP (hyperkeratosis lenticularis perstans): PMID 20206566, 21080015, 21080015, 22293514, 20686242, 23400742
- KALRN (kalirin RhoGEF kinase): PMID 22497697, 20507207, 22869341, 22413938, 21187353, 20160633
- PNPLA4 (patatin like domain 4, phospholipase and triacylglycerol lipase): PMID 20051805, 20974573, 22337292, 20008779, 24284781, 20462946
